GO term: establishment of mitotic sister chromatid cohesion
Species: Bos taurus
Database: Gene Ontology annotations
Description: The process in which the sister chromatids of a replicated chromosome become joined along the entire length of the chromosome during S phase during a mitotic cell cycle.
Identifier: GO:0034087
Parent terms: is a establishment of sister chromatid cohesion; is a mitotic cell cycle process; part of mitotic sister chromatid cohesion
Aspect: biological process
Evidence codes: IBA biological aspect of ancestor; ISS sequence or structural similarity

Genes annotated directly (2):
- NAA50 (N-alpha-acetyltransferase 50, NatE catalytic subunit): involved in, ISS
- NIPBL (NIPBL cohesin loading factor): involved in, IBA
